# CAPN5

Organism: Homo sapiens
Source: Harmonizome dataset Pathway Commons Protein-Protein Interactions
Set type: interacting protein
Association: protein-protein associations from low-throughput or high-throughput protein-protein interaction data
Measurement: association by data aggregation

calpain 5. Calpains are calcium-dependent cysteine proteases involved in signal transduction in a variety of cellular processes. A functional calpain protein consists of an invariant small subunit and 1 of a family of large subunits. CAPN5 is one of the large subunits. Unlike some of the calpains, CAPN5 and CAPN6 lack a calmodulin-like domain IV. Because of the significant similarity to Caenorhabditis elegans sex determination gene tra-3, CAPN5 is also called as HTRA3. [provided by RefSeq, Jul 2008] (NCBI Entrez Gene Database, 726)

Genes (89):
- GRIK1 (glutamate ionotropic receptor kainate type subunit 1)
- GSTP1 (glutathione S-transferase pi 1)
- NCF4 (neutrophil cytosolic factor 4)
- NT5C3B (5'-nucleotidase, cytosolic IIIB)
- TXN2 (thioredoxin 2)
- GRIN2B (glutamate ionotropic receptor NMDA type subunit 2B)
- STAP2 (signal transducing adaptor family member 2)
- GRIN2A (glutamate ionotropic receptor NMDA type subunit 2A)
- NDFIP2 (Nedd4 family interacting protein 2)
- GRIK5 (glutamate ionotropic receptor kainate type subunit 5)
- AIFM1 (apoptosis inducing factor mitochondria associated 1)
- GRIN2D (glutamate ionotropic receptor NMDA type subunit 2D)
- NDUFS8 (NADH:ubiquinone oxidoreductase core subunit S8)
- RPS16 (ribosomal protein S16)
- NONO (non-POU domain containing octamer binding)
- PARP12 (poly(ADP-ribose) polymerase family member 12)
- EEF2 (eukaryotic translation elongation factor 2)
- HTT (huntingtin)
- TAGLN (transgelin)
- ABHD16A (abhydrolase domain containing 16A, phospholipase)
- COPA (coat protein complex I subunit alpha)
- VAMP8 (vesicle associated membrane protein 8)
- SELENBP1 (selenium binding protein 1)
- GRIK2 (glutamate ionotropic receptor kainate type subunit 2)
- PMS2 (PMS1 homolog 2, mismatch repair system component)
- ARAF (A-Raf proto-oncogene, serine/threonine kinase)
- ACTG1 (actin gamma 1)
- SLC25A23 (solute carrier family 25 member 23)
- AGR2 (anterior gradient 2, protein disulphide isomerase family member)
- LGALS4 (galectin 4)
- DDX47 (DEAD-box helicase 47)
- ASS1 (argininosuccinate synthase 1)
- GRIK3 (glutamate ionotropic receptor kainate type subunit 3)
- APRT (adenine phosphoribosyltransferase)
- TMSB4X (thymosin beta 4 X-linked)
- ANXA2 (annexin A2)
- CAB39L (calcium binding protein 39 like)
- MLH1 (mutL homolog 1)
- PLPP2 (phospholipid phosphatase 2)
- SQSTM1 (sequestosome 1)
- RRBP1 (ribosome binding protein 1)
- ZER1 (zyg-11 related cell cycle regulator)
- GABARAP (GABA type A receptor-associated protein)
- GRIN3A (glutamate ionotropic receptor NMDA type subunit 3A)
- MYL6 (myosin light chain 6)
- UBC (ubiquitin C)
- EXOC3 (exocyst complex component 3)
- ABCC3 (ATP binding cassette subfamily C member 3)
- TPRG1L (tumor protein p63 regulated 1 like)
- ACER3 (alkaline ceramidase 3)
- CKB (creatine kinase B)
- GRIN1 (glutamate ionotropic receptor NMDA type subunit 1)
- CKAP4 (cytoskeleton associated protein 4)
- ELP6 (elongator acetyltransferase complex subunit 6)
- IL20RA (interleukin 20 receptor subunit alpha)
- RAPGEFL1 (Rap guanine nucleotide exchange factor like 1)
- HSD17B3 (hydroxysteroid 17-beta dehydrogenase 3)
- RAD23B (RAD23 nucleotide excision repair protein B)
- CUTA (cutA divalent cation tolerance homolog)
- FLNC (filamin C)
- EEF1G (eukaryotic translation elongation factor 1 gamma)
- MUC2 (mucin 2, oligomeric mucus/gel-forming)
- RPS2 (ribosomal protein S2)
- FLNB (filamin B)
- FBXO32 (F-box protein 32)
- NDRG1 (N-myc downstream regulated 1)
- ALDOA (aldolase, fructose-bisphosphate A)
- ANXA6 (annexin A6)
- GRIN2C (glutamate ionotropic receptor NMDA type subunit 2C)
- ACO2 (aconitase 2)
- PTGDS (prostaglandin D2 synthase)
- IGKC (immunoglobulin kappa constant)
- PARVA (parvin alpha)
- SERPINF1 (serpin family F member 1)
- GRIK4 (glutamate ionotropic receptor kainate type subunit 4)
- ACTG2 (actin gamma 2, smooth muscle)
- CTSB (cathepsin B)
- SEC61A1 (SEC61 translocon subunit alpha 1)
- MAP2K6 (mitogen-activated protein kinase kinase 6)
- EIF2A (eukaryotic translation initiation factor 2A)
- CLIC1 (CLIC family member 1)
- TRIM23 (tripartite motif containing 23)
- PTPRH (protein tyrosine phosphatase receptor type H)
- RPS5 (ribosomal protein S5)
- DES (desmin)
- FCGBP (Fc gamma binding protein)
- PTP4A2 (protein tyrosine phosphatase 4A2)
- VPS51 (VPS51 subunit of GARP complex)
- SPTAN1 (spectrin alpha, non-erythrocytic 1)

Link: http://www.ncbi.nlm.nih.gov/gene/726
